# GTP biosynthetic process (GO:0006183)

Organism: Danio rerio
Source: FishEnrichr library GO Biological Process GeneRIF Predicted zscore
Set type: genes predicted for the term from their co-expression with genes already linked to it

Genes (57):
- smad3a (SMAD family member 3a)
- quob (quattro b)
- rab6a (RAB6A, member RAS oncogene family)
- musk (muscle, skeletal, receptor tyrosine kinase)
- robo4 (roundabout, axon guidance receptor, homolog 4 (Drosophila))
- il6st (interleukin 6 cytokine family signal transduce)
- mmp11a (matrix metallopeptidase 11a)
- csrp1a (cysteine and glycine rich protein 1a)
- fbln1 (fibulin 1)
- gli2a (GLI family zinc finger 2a)
- mmp14b (matrix metallopeptidase 14b (membrane-inserted))
- egfra (epidermal growth factor receptor a (erythroblastic leukemia viral (v-erb-b) oncogene homolog, avian))
- myod1 (myogenic differentiation 1)
- zdhhc16a (zDHHC palmitoyltransferase 16a)
- mul2 (mitochondrial E3 ubiquitin protein ligase 2)
- cdon (cell adhesion associated, oncogene regulated)
- lef1 (lymphoid enhancer binding factor 1)
- hmcn2 (hemicentin 2)
- and2 (actinodin2)
- jag1b (jagged canonical Notch ligand 1b)
- smad7 (SMAD family member 7)
- mdka (midkine a)
- col12a1b (collagen, type XII, alpha 1b)
- adgra2 (adhesion G protein-coupled receptor A2)
- mtf1 (metal-regulatory transcription factor 1)
- slc6a9 (solute carrier family 6 member 9)
- abrab (actin binding Rho activating protein b)
- and1 (actinodin1)
- igf1rb (insulin like growth factor 1b receptor)
- tnfrsf1a (tumor necrosis factor receptor superfamily, member 1a)
- ldb2a (LIM domain binding 2a)
- fgfrl1b (fibroblast growth factor receptor like 1b)
- prdm5 (PR domain containing 5)
- klf2a (KLF transcription factor 2a)
- col1a1a (collagen, type I, alpha 1a)
- vps39 (VPS39 subunit of HOPS complex)
- fbn3 (fibrillin 3)
- adgrg6 (adhesion G protein-coupled receptor G6)
- hes1 (hes family bHLH transcription factor 1)
- crabp2a (cellular retinoic acid binding protein 2, a)
- sox5 (SRY-box transcription factor 5)
- myog (myogenin)
- macf1a (microtubule actin crosslinking factor 1a)
- crb3a (crumbs cell polarity complex component 3a)
- pdgfrb (platelet-derived growth factor receptor, beta polypeptide)
- scube1 (signal peptide, CUB domain, EGF-like 1)
- draxina (dorsal inhibitory axon guidance protein a)
- pdha1b (pyruvate dehydrogenase E1 subunit alpha 1b)
- vap (vascular associated protein)
- pdlim5a (PDZ and LIM domain 5a)
- tgfb1a (transforming growth factor, beta 1a)
- lrp5 (low density lipoprotein receptor-related protein 5)
- fgfr2 (fibroblast growth factor receptor 2)
- gsk3ba (glycogen synthase kinase 3 beta, genome duplicate a)
- gna12a (G protein subunit alpha 12a)
- pdgfra (platelet-derived growth factor receptor, alpha polypeptide)
- col12a1a (collagen, type XII, alpha 1a)
